UC-5 iModulon
Vibrio natriegens ATCC 14048, iModulonDB, dataset precise104

Function: Unknown
Category: Uncharacterized
Method: independent component analysis of an RNA expression compendium
Expression variance explained: 1.56%

Member genes:
- PN96_RS02830: DUF3379 domain-containing protein [Transcription]
- PN96_RS02835: sigma-70 family RNA polymerase sigma factor [Transcription]
- PN96_RS08390: TVP38/TMEM64 family protein [Function unknown]
- PN96_RS13890: DoxX family protein [Function unknown]
- PN96_RS13900: DUF692 domain-containing protein [Function unknown]
- PN96_RS13905: DUF2282 domain-containing protein [Function unknown]
- PN96_RS15620: HAMP domain-containing histidine kinase [Signal transduction mechanisms]
- PN96_RS15625: response regulator transcription factor [Transcription]
- msrB (PN96_RS17200): peptide-methionine (R)-S-oxide reductase MsrB [Post-translational modification, protein turnover, and chaperones]
- PN96_RS22995: glutaredoxin [Post-translational modification, protein turnover, and chaperones]
